Curated Gene Ontology annotations of one organism
Evidence codes: EXP inferred from experiment; IDA direct assay; ISS sequence or structural similarity

AMPylase activity (molecular function, GO:0070733)
- bepA (Protein adenylyltransferase): enables, IDA PMID:21213248

ATP hydrolysis activity (molecular function, GO:0016887)
- virB11 (Type IV secretion system ATPase VirB11): enables, ISS
- virB4 (Type IV secretion system ATPase VirB4): enables, ISS
- virD4 (Type IV secretion system-coupling protein VirD4): enables, ISS

serine-type endopeptidase activity (molecular function, GO:0004252)
- htrA (Probable periplasmic serine endoprotease DegP-like): enables, ISS

cell outer membrane (cellular component, GO:0009279)
- virB9 (Type IV secretion system protein VirB9): located in, ISS
- virB10 (Type IV secretion system protein VirB10): located in, ISS

extracellular region (cellular component, GO:0005576)
- virB2 (Type IV secretion system pilin protein VirB2): located in, ISS

outer membrane-bounded periplasmic space (cellular component, GO:0030288)
- htrA: located in, ISS

pilus (cellular component, GO:0009289)
- virB2: located in, ISS

plasma membrane (cellular component, GO:0005886)
- virB3 (Type IV secretion system protein VirB3): located in, ISS
- virB10: located in, ISS
- virB2: located in, ISS
- virB8 (Type IV secretion system protein VirB8): located in, ISS
- virB6 (Type IV secretion system protein VirB6): located in, ISS

protein adenylylation (biological process, GO:0018117)
- bepA: involved in, IDA PMID:21213248

symbiont-mediated suppression of host apoptosis (biological process, GO:0033668)
- bepA: involved in, EXP PMID:17121462

Organism: Bartonella henselae str. Houston-1
